# neuropilin binding

Organism: Gallus gallus
Source: Gene Ontology annotations
Aspect: molecular function
Evidence codes: IBA biological aspect of ancestor; IEA electronic annotation; IPI physical interaction

Binding to a member of the neuropilin family.

Genes annotated directly (6):
- ABL1 (ABL proto-oncogene 1, non-receptor tyrosine kinase): enables, IEA
- SEMA3A (semaphorin 3A): enables, IPI with NRP1 PMID:9331347; IEA; IBA
- SEMA3C (semaphorin 3C): enables, IPI with NRP1 PMID:9331347; IBA; IEA
- SEMA3D (semaphorin 3D): enables, IPI with NRP1 PMID:9331347; IBA; IEA
- SEMA3E (semaphorin 3E): enables, IPI with NRP1 PMID:9331347; IBA; IEA
- SEMA3F (semaphorin 3F): enables, IBA; IEA

Genes annotated directly: enables, IBA (8):
HOMER3, LOC107049953, SEMA3B, SEMA3DL, SEMA3G, SEMA4B, SEMA4D, SEMA4G

Shown not to apply (1):
- SEMA7A (semaphorin 7A): enables, IBA

Identifier: GO:0038191
Synonyms: neuropilin-binding; Nrp binding
Parent terms: is a signaling receptor binding
